Organism: Homo sapiens
Source: Rat Genome Database disease ontology annotations
Evidence codes: IAGP association of genotype and phenotype

Genes annotated directly (2):
- GRIN2A (glutamate ionotropic receptor NMDA type subunit 2A): IAGP from ClinVar PMID:25741868
- THAP1 (THAP domain containing 1): IAGP from ClinVar PMID:25741868

Disease: spasmodic dystonia
A focal dystonia that involves the muscles that control the vocal cords, resulting in strained or breathy speech.
Identifier: DOID:0050844
Synonyms: laryngeal dystonia
Parent terms: is a focal dystonia
